Lens subluxation
Homo sapiens, Enrichr library Jensen DISEASES

Set type: genes associated with a disease
Resource: http://diseases.jensenlab.org/

Genes (10):
HMX2, BFSP1, PITX3, PEX19, VSX2, P3H2, CRYAB, SUOX, ADAMTS18, PAX6
